GO term: glutathione biosynthetic process
Species: Rattus norvegicus
Database: Gene Ontology annotations
Description: The chemical reactions and pathways resulting in the formation of glutathione, the tripeptide glutamylcysteinylglycine, which acts as a coenzyme for some enzymes and as an antioxidant in the protection of sulfhydryl groups in enzymes and other proteins.
Identifier: GO:0006750
Synonyms: glutathione anabolism; glutathione biosynthesis; glutathione formation; glutathione synthesis
Parent terms: is a glutathione metabolic process; is a nonribosomal peptide biosynthetic process; is a modified amino acid biosynthetic process; is a sulfur compound biosynthetic process
Aspect: biological process
Evidence codes: IBA biological aspect of ancestor; IDA direct assay; IEA electronic annotation; IMP mutant phenotype; ISO sequence orthology; ISS sequence or structural similarity

Genes annotated directly (9):
- Cryaa (crystallin, alpha A): acts upstream of or within, ISO
- Gclc (glutamate-cysteine ligase, catalytic subunit): acts upstream of or within, ISO | involved in, IMP PMID:16183645; IEA; ISS; IBA; 1 more
- Gclm (glutamate cysteine ligase, modifier subunit): acts upstream of or within, ISO | involved in, IMP PMID:16183645; IEA; ISS; IBA; 1 more
- Ggt1 (gamma-glutamyltransferase 1): involved in, IEA; ISO
- Gss (glutathione synthetase): involved in, IDA PMID:10964706; IEA; IBA; ISO
- Hagh (hydroxyacyl glutathione hydrolase): involved in, ISO
- Mgst2 (microsomal glutathione S-transferase 2): involved in, IEA; ISO
- Slc1a1 (solute carrier family 1 member 1): involved in, ISO
- Slc1a2 (solute carrier family 1 member 2): involved in, ISO
